# tongue development (GO:0043586)

Organism: Mus musculus
Source: miEAA, GO Annotations indirect mature

microRNAs (71):
mmu-miR-1187, mmu-miR-125b-1-3p, mmu-miR-1264-3p, mmu-miR-126a-5p, mmu-miR-129-5p, mmu-miR-133a-3p, mmu-miR-134-5p, mmu-miR-138-5p, mmu-miR-150-5p, mmu-miR-17-5p, mmu-miR-181a-5p, mmu-miR-181b-5p, mmu-miR-181c-5p, mmu-miR-181d-5p, mmu-miR-1912-3p, mmu-miR-1928, mmu-miR-1a-3p, mmu-miR-200c-3p, mmu-miR-203-3p, mmu-miR-210-3p, mmu-miR-21a-5p, mmu-miR-221-3p, mmu-miR-222-3p, mmu-miR-26b-5p, mmu-miR-27a-5p,
mmu-miR-297a-5p, mmu-miR-297b-5p, mmu-miR-297c-5p, mmu-miR-29b-3p, mmu-miR-3082-5p, mmu-miR-30a-5p, mmu-miR-30b-5p, mmu-miR-30c-5p, mmu-miR-30d-5p, mmu-miR-30e-5p, mmu-miR-329-3p, mmu-miR-344d-3p, mmu-miR-344e-3p, mmu-miR-362-3p, mmu-miR-363-3p, mmu-miR-384-5p, mmu-miR-3963, mmu-miR-410-3p, mmu-miR-425-5p, mmu-miR-449a-5p, mmu-miR-466a-5p, mmu-miR-466d-5p, mmu-miR-466e-5p, mmu-miR-466h-5p, mmu-miR-466i-3p,
mmu-miR-466i-5p, mmu-miR-466j, mmu-miR-466k, mmu-miR-466l-5p, mmu-miR-466m-5p, mmu-miR-466n-5p, mmu-miR-466p-5p, mmu-miR-540-3p, mmu-miR-543-3p, mmu-miR-665-3p, mmu-miR-669a-3-3p, mmu-miR-669a-3p, mmu-miR-669f-3p, mmu-miR-669m-5p, mmu-miR-669o-3p, mmu-miR-687, mmu-miR-692, mmu-miR-694, mmu-miR-709, mmu-miR-759, mmu-miR-875-3p
